GO term: carbon-nitrogen ligase activity, with glutamine as amido-N-donor
Species: Aspergillus nidulans FGSC A4
Database: Gene Ontology annotations
Description: Catalysis of the transfer of the amide nitrogen of glutamine to a substrate. Usually composed of two subunits or domains, one that first hydrolyzes glutamine, and then transfers the resulting ammonia to the second subunit (or domain), where it acts as a source of nitrogen.
Identifier: GO:0016884
Parent terms: is a ligase activity, forming carbon-nitrogen bonds
Child terms with annotated genes: GMP synthase (glutamine-hydrolyzing) activity (1); NAD+ synthase (glutamine-hydrolyzing) activity (1); asparagine synthase (glutamine-hydrolyzing) activity (3); carbamoyl-phosphate synthase (glutamine-hydrolyzing) activity (3); phosphoribosylformylglycinamidine synthase activity (1); glutaminyl-tRNA synthase (glutamine-hydrolyzing) activity (3)
Aspect: molecular function
Evidence codes: IEA electronic annotation

Genes annotated directly (2):
- nempA: enables, IEA
- ANIA_06737 (uncharacterized protein): enables, IEA

Further genes annotated to more specific terms (11):
- ANIA_08203 (glutamine-dependent NAD(+) synthetase)
- pyrABCN
- ANIA_09317 (uncharacterized protein)
- gua1 (GMP synthase (glutamine-hydrolyzing))
- ANIA_08653 (glutamyl-tRNA(Gln) amidotransferase, subunit A)
- cpa-1
- ANIA_08754 (asparagine synthetase B family protein)
- ANIA_05999 (carbamoyl-phosphate synthase (glutamine-hydrolyzing) CPA2)
- ANIA_08121 (phosphoribosylformylglycinamidine synthase)
- ANIA_04401 (asparagine synthetase B)
- AN9400
